activates
Homo sapiens, Harmonizome dataset GeneRIF Biological Term Annotations

Set type: biological term
Association: gene-biological term associations from literature-supported statements describing functions of genes
Measurement: association by literature curation

Genes (1227):
AATF, ABCA1, ABCB1, ABCC4, ABCC8, ABCG1, ABI1, ABL1, ABRA, ACACA, ACAN, ACE, ACE2, ACKR2, ACP1, ACTA1, ACTC1, ACTR2, ACTR3, ADA, ADAM10, ADAM17, ADAMTS13, ADCYAP1, ADGRB2,
ADGRE5, ADIPOQ, ADORA2B, ADORA3, ADRA2A, AFDN, AFF1, AFF4, AGAP2, AGER, AGO2, AGT, AGTR1, AHR, AICDA, AIF1, AIRE, AK1, AKT1, AKT2, AKT3, ALDH1A1, ALDH2, ALK, ALOX12,
ALOX15, ALPI, AMD1, AMER3, AMY2A, ANGPT1, ANGPT2, ANGPTL4, ANPEP, ANXA5, APEX1, APOA1, APOE, APP, APPL1, AR, ARAF, AREG, ARF1, ARF6, ARFGEF1, ARFGEF2, ARHGEF12, ARHGEF18, ARHGEF2,
ARHGEF6, ARPC1B, ARRB1, ASCC1, ASIC1, ASNS, ASPG, ATF1, ATF2, ATF3, ATF4, ATF5, ATF6, ATM, ATOH1, ATR, ATRIP, ATXN1, AURKA, AURKB, AURKC, AZGP1, BACE1, BAD, BAG1,
BAG3, BAK1, BAX, BBC3, BBS10, BBS12, BCAR3, BCAR4, BCL2, BCL2L1, BCL2L11, BCL3, BCL6, BCOR, BCR, BDKRB2, BDNF, BECN1, BIK, BIN1, BIRC3, BIRC5, BMI1, BMP15, BMP2,
BMP4, BMPR2, BRAF, BRCA1, BRCA2, BRF1, BTRC, C1QA, C2, C3, C5, C5AR1, CA9, CALCOCO1, CALD1, CAMKK1, CAMKK2, CAMP, CAPN1, CAPN2, CARD11, CASP12, CASP2, CASP3, CASP4,
CASP8, CASP9, CASR, CAT, CATSPER1, CAV1, CBL, CC2D1A, CCDC88A, CCK, CCL1, CCL13, CCL15, CCL2, CCL5, CCN1, CCN2, CCN3, CCN5, CCN6, CCND1, CCNT1, CCR1, CCR5, CCR7,
CD14, CD274, CD28, CD38, CD40, CD40LG, CD44, CD46, CD63, CD81, CD9, CDC20, CDC25C, CDC42, CDC7, CDH1, CDH2, CDHR5, CDK2, CDK3, CDK5, CDK8, CDK9, CDKN1A, CDKN2A,
CDX1, CDX2, CEBPA, CEBPB, CEBPE, CEP55, CFHR4, CFI, CFL1, CFLAR, CFTR, CHAF1A, CHD8, CHEK1, CHEK2, CHI3L1, CHRM3, CHRNA7, CHTOP, CHUK, CKS1B, CLCN2, CLCN3, CLCNKB, CLEC1B,
CLEC2D, CLEC4C, CLEC7A, CLSPN, CLTC, CLU, CMA1, CNR2, COL1A1, COPS5, CREB1, CREBBP, CREBZF, CRH, CRK, CRP, CRTC1, CRTC2, CRYAB, CSF3, CSNK1A1, CSNK2A1, CTBP2, CTNNB1, CTNNBIP1,
CTNND1, CTSB, CTSL, CX3CL1, CXCL12, CXCL8, CXCR3, CXCR4, CYBB, CYP19A1, CYP1A1, CYP2B6, CYP2C9, CYP2E1, CYP2J2, CYP3A4, DACT1, DAXX, DAZ1, DAZL, DBF4B, DCLRE1C, DDB2, DDIT3, DDX3X,
DEF6, DEFB103B, DENND1C, DHRS3, DISC1, DKK1, DLG1, DLK1, DLL4, DMKN, DNM1, DNM1L, DNMT1, DOK7, DSCAM, DUSP1, DUSP2, E2F1, EDA, EDN1, EDN3, EDNRA, EFNB2, EGF, EGFR,
EGR1, EIF2A, EIF2AK2, EIF2AK3, EIF2S1, EIF4E, EIF5B, ELANE, ELAVL1, ELK1, ELN, EP300, EPAS1, EPB41, EPCAM, EPHA1, EPHA2, EPHB2, EPHB6, EPOR, ERBB2, ERG, ERN1, ESR1, ESR2,
ESRRA, ETS1, ETS2, ETV5, ETV6, EZH2, EZR, F10, F11, F11R, F2, F2R, F2RL1, F2RL2, F2RL3, F3, F5, F7, F8, F9, FABP4, FADD, FAM162A, FAM3A, FAS,
FASN, FBXO5, FBXW11, FBXW7, FCAMR, FCER1G, FCGR1A, FCGR2A, FCGR3A, FCGR3B, FCN3, FEN1, FES, FGF19, FGF2, FGFR1, FHOD1, FKBP1A, FKBP8, FLCN, FLII, FLNA, FLOT1, FLOT2, FLT4,
FMOD, FN1, FOXL2, FOXM1, FOXO1, FOXO3, FOXO4, FPR2, FRMD7, FSTL3, FTH1, FTMT, FTO, FURIN, FUS, FUT3, FYN, GABPB1, GADD45B, GAST, GATA4, GBF1, GCK, GDF15, GFER,
GH1, GHR, GHRL, GHSR, GIP, GIT1, GJA1, GLI1, GNAI1, GNAQ, GNAS, GNB1, GNGT1, GNLY, GP1BA, GPHB5, GPR143, GPR17, GPR20, GPR39, GPRC6A, GREM1, GRM2, GRP, GRPR,
GSK3A, GSK3B, GTF2I, GULP1, GZMB, H3-3A, HABP2, HAMP, HAS2, HAVCR1, HBEGF, HBG1, HCN2, HCN4, HCRT, HDAC1, HDAC2, HDAC3, HES1, HES6, HGF, HGFAC, HIC1, HIF1A, HIPK2,
HLA-DRB1, HLA-G, HMGB1, HMOX1, HNF4A, HNRNPA1, HNRNPK, HNRNPL, HOMER1, HOXA1, HOXA10, HOXA9, HOXC4, HOXC9, HPN, HPSE, HRAS, HRH1, HSF1, HSP90AA1, HSPA1A, HSPA1B, HSPA8, HSPB1, HSPB8,
HTATIP2, HTR2A, HTT, HVCN1, ICA1, ICAM1, ID1, IDO1, IFI16, IFI35, IFNA1, IFNG, IFNL1, IGF1, IGF1R, IGF2, IGFBP2, IGFBP3, IGFBP4, IKBKB, IKBKE, IKBKG, IL10, IL13, IL15,
IL16, IL17A, IL17C, IL18, IL19, IL1B, IL2, IL21, IL22, IL23A, IL27, IL3, IL31RA, IL32, IL33, IL33R, IL36A, IL4R, IL6, IL7, ILF3, INCENP, ING1, INS, INSIG1,
INSR, IQSEC1, IRF1, IRF2, IRF3, IRF4, IRF8, IRS1, IRS4, ITCH, ITGA2, ITGA2B, ITGA4, ITGA5, ITGA6, ITGAM, ITGAV, ITGB1, ITGB2, ITGB3, ITGB4, ITGB5, ITPR1, JAK2, JUN,
JUNB, KAT5, KCNE1, KCNH2, KCNJ1, KCNJ2, KCNMA1, KCNN4, KCNQ1, KDELR1, KDM1A, KDM3A, KDM6B, KDR, KEAP1, KIF13B, KIR2DL4, KLF1, KLF11, KLF15, KLK2, KLK3, KLK4, KLRB1, KMT2A,
KNG1, KRAS, LAG3, LATS1, LATS2, LCK, LCN2, LDLR, LEP, LGALS1, LGALS3, LHCGR, LIMK1, LIN28A, LIPC, LIPE, LMAN1, LMNA, LMO1, LMO2, LOXL2, LRP1, LRP6, LTB4R, LTBR,
MAFA, MALAT1, MALT1, MAP2, MAP2K1, MAP2K2, MAP2K3, MAP2K4, MAP2K6, MAP3K1, MAP3K11, MAP3K14, MAP3K5, MAP3K7, MAP4K1, MAPK1, MAPK11, MAPK12, MAPK13, MAPK14, MAPK3, MAPK7, MAPK8, MAPK8IP1, MAPK9,
MAPT, MARK2, MASP1, MASP2, MAT2A, MAT2B, MAVS, MAZ, MBD2, MBTPS1, MCF2, MCL1, MCM5, MDM2, MDM4, MED12, MEF2A, MEF2C, MEFV, MEG3, MEOX2, MET, MIA2, MIB1, MIF,
MIR122, MIR133B, MIR135B, MIR146A, MIR155, MIR200C, MIR206, MIR21, MIR31, MIR373, MIR486-1, MIR512-1, MIR512-2, MIR885, MIRLET7A1, MIRLET7B, MITF, MKNK2, MLXIPL, MMP1, MMP13, MMP14, MMP16, MMP2, MMP7,
MMP9, MOAP1, MPG, MPL, MRE11, MSRA, MSRB3, MSX2, MTDH, MTOR, MTUS1, MUC1, MUC15, MUC2, MUC5AC, MUC7, MXD1, MYC, MYCN, MYD88, MYL1, MYLK, MYOC, MZF1, NAMPT,
NANOG, NANOGP1, NBN, NCF1, NCK1, NCOR2, NCR2, NDE1, NDEL1, NEK9, NEUROD1, NF1, NFAM1, NFASC, NFATC1, NFATC2, NFE2L2, NFIX, NFKB1, NFKB2, NFKBIA, NFYA, NFYB, NGFR, NHERF1,
NKX2-1, NKX2-6, NKX3-1, NKX3-2, NKX6-1, NLRP3, NME2, NOD2, NOS1, NOS2, NOS3, NOTCH1, NOTCH2, NOTCH3, NOX1, NOX4, NPM1, NPPB, NPR2, NPSR1, NQO1, NR0B2, NR1H3, NR1I2, NR1I3,
NR2C2, NR3C1, NR4A1, NR4A2, NR5A1, NRG1, NT5E, NTMT1, NTMT2, NTN1, NTRK2, NTS, NUMB, OAS1, OAS2, OLR1, OPRK1, OPRM1, P2RX1, P2RX2, P2RX3, P2RX4, P2RX7, P2RY1, P2RY12,
P2RY14, P4HA2, PADI4, PAF1, PAK1, PAWR, PAX5, PAX6, PAX8, PCBP3, PCK2, PCM1, PCSK7, PDE4B, PDGFA, PDGFC, PDGFD, PDGFRA, PDGFRB, PDK3, PDPK1, PDX1, PDZK1IP1, PEBP1, PECAM1,
PELI3, PF4, PGF, PGM1, PGR, PGRMC1, PHLPP1, PHLPP2, PIAS3, PIAS4, PIDD1, PIK3C3, PIK3CA, PIK3CB, PIK3CG, PIK3R1, PIK3R5, PIKFYVE, PIM1, PINK1, PIP4K2A, PKD1, PKM, PLA2G4A, PLA2G6,
PLAG1, PLAU, PLAUR, PLCB2, PLCD1, PLCG1, PLD1, PLD2, PLD6, PLG, PLK1, PLXND1, PML, POLR2A, PON2, POU5F1, PPARA, PPARD, PPARG, PPARGC1A, PPARGC1B, PPM1B, PPM1G, PPP2R2A, PPP2R2B,
PPP3CA, PPP3R1, PPP5C, PPP6C, PRDX3, PREX2, PRG2, PRKAA1, PRKAA2, PRKAB1, PRKACA, PRKAG1, PRKAG2, PRKCA, PRKCD, PRKCE, PRKCI, PRKCQ, PRKCZ, PRKD1, PRKD2, PRKDC, PRKN, PRMT5, PRNP,
PROC, PROCR, PROKR2, PRSS1, PRSS3, PRSS8, PSAP, PSEN1, PSIP1, PSMD10, PSMD4, PSME4, PSTPIP1, PTAFR, PTCH1, PTEN, PTGER2, PTGER3, PTGER4, PTGES, PTGS2, PTH1R, PTK2, PTK2B, PTK6,
PTPN1, PTPN11, PTPN2, PTPRA, PTPRB, PTX3, PYCARD, RAB35, RAB3A, RAB5A, RAC1, RAC2, RACK1, RAD50, RAF1, RALA, RALGPS1, RAP1A, RAP1GAP, RAP1GDS1, RAPGEF2, RAPGEF3, RAPGEF6, RARA, RASA1,
RASSF1, RASSF5, RB1, RB1CC1, RBBP8, RBPJ, RCAN1, RDH10, RELA, RET, RETN, RFC1, RGS4, RHO, RHOA, RHOC, RIGI, RLN1, RNASEL, RNF111, RNF4, RNMT, ROCK1, ROCK2, ROR1,
ROS1, RPL11, RPL23, RPL29, RPL30, RPL5, RPS19, RPS6KA5, RPS6KB1, RPSA, RPTOR, RRAS, RRN3, RSPO1, RUNX1, RUNX3, RXFP1, RXFP3, RXFP4, S100A8, S100A9, S1PR1, S1PR2, S1PR3, SAA@,
SATB2, SCAI, SCARB1, SCN5A, SCNN1D, SCNN1G, SDC4, SDCBP, SDHD, SELENOW, SELP, SELPLG, SEMA3E, SEPTIN9, SERPINA10, SERPINB2, SERPINC1, SERPINE1, SERPINF2, SERTAD1, SET, SFRP1, SFRP2, SFRP5, SFTPC,
SGK1, SGK3, SH3GLB1, SHC1, SHH, SHOX2, SIK2, SIK3, SIRPA, SIRT1, SIRT3, SIRT6, SKIL, SLC2A4, SLC39A4, SLC4A2, SLC8A1, SLC9A1, SLC9A3, SLC9A5, SMAD1, SMAD3, SMAD4, SMARCB1, SMARCD3,
SMO, SMPD1, SMPD2, SNAI1, SNCA, SNRNP70, SOCS3, SOD1, SOD2, SOST, SOX11, SOX2, SOX9, SP1, SP3, SPAG1, SPARC, SPART, SPATA13, SPI1, SPIN1, SPINT1, SPN, SPP1, SPRY2,
SQSTM1, SRC, SREBF1, SREBF2, SRSF1, SRSF2, SRSF5, SRY, SST, SSTR2, ST14, STAT1, STAT3, STC1, STING1, STK11, SUB1, SUMO1, SUMO2, SYK, SYT1, TAAR1, TAB1, TAC1, TACR1,
TAGLN, TAL1, TARID, TAS1R2, TAS1R3, TBK1, TBX2, TCEA3, TCF21, TCHH, TDG, TEK, TERT, TFAP2B, TFB1M, TFB2M, TFCP2, TFE3, TFEB, TFF2, TFF3, TFPI2, TFRC, TGFA, TGFB1,
TGFB2, TGFBR1, TGFBR2, TGM2, THBS1, THOC1, THPO, THRB, TIAM1, TIAM2, TICAM1, TICAM2, TIMP1, TLE4, TLR1, TLR10, TLR2, TLR3, TLR4, TLR6, TLR7, TLR8, TLR9, TM4SF5, TMPRSS2,
TMPRSS3, TNF, TNFAIP6, TNFRSF10A, TNFRSF10B, TNFRSF11A, TNFRSF14, TNFRSF19, TNFRSF1B, TNFSF10, TNFSF11, TNFSF14, TNK2, TNPO1, TOPBP1, TP53, TP53BP1, TP63, TP73, TPM3, TPSAB1, TPT1, TRADD, TRAF1, TRAF2,
TRAF3, TRAF6, TRD, TRG, TRIM7, TRIO, TRIP4, TRPA1, TRPC1, TRPC3, TRPC5, TRPC6, TRPV1, TRPV5, TSC1, TSC2, TSC22D3, TSG101, TSHR, TSLP, TSN, TSNAX, TTC5, TWIST1, TXNIP,
TYMP, UBA6, UBD, UBE2C, UBE3A, UBTF, UCP3, UHRF1, ULBP1, ULBP2, ULBP3, ULK1, UPF3B, USF1, USF2, USP6, USP7, UTP20, VAV1, VCAM1, VCAN, VCL, VEGFA, VIM, VRK1,
VWF, WASF2, WDR5, WNK3, WNT1, WNT5A, WT1, WWC1, XBP1, XDH, XIAP, XPC, YARS1, YES1, YWHAB, YWHAZ, ZBTB16, ZBTB17, ZBTB3, ZBTB7A, ZEB1, ZEB2, ZFP36, ZFP91, ZG16B,
ZNF143, ZNF148
